Sendai virus (strain Ohita): curated Gene Ontology annotations
Source: UniProt-GOA
Evidence codes: IDA direct assay; ISS sequence or structural similarity

host cell cytoplasm (cellular component, GO:0030430)
- P/V/C (Protein C'): located in, ISS

GTPase activity (molecular function, GO:0003924)
- L (RNA-directed RNA polymerase L): enables, ISS

exo-alpha-sialidase activity (molecular function, GO:0004308)
- HN (Hemagglutinin-neuraminidase): enables, ISS

negative stranded viral RNA replication (biological process, GO:0039689)
- L: involved in, IDA PMID:7645261

symbiont-mediated suppression of host JAK-STAT cascade via inhibition of STAT1 activity (biological process, GO:0039563)
- P/V/C: involved in, ISS

viral budding from plasma membrane (biological process, GO:0046761)
- M (Matrix protein): involved in, IDA PMID:11689619
